# LY 353381

Organism: Homo sapiens
Source: Harmonizome dataset CTD Gene-Chemical Interactions
Set type: chemical
Association: gene-chemical associations by manual literature curation
Measurement: association by literature curation

Genes (7):
- CCND1 (cyclin D1)
- PCNA (proliferating cell nuclear antigen)
- ESR2 (estrogen receptor 2)
- NQO1 (NAD(P)H quinone dehydrogenase 1)
- IGF1R (insulin like growth factor 1 receptor)
- ESR1 (estrogen receptor 1)
- NCOA1 (nuclear receptor coactivator 1)

Link: http://ctdbase.org/detail.go?type=chem&acc=C115121
